SEC24C
Homo sapiens, miEAA, NPInter mature

microRNAs (79):
hsa-miR-10b-3p, hsa-miR-1202, hsa-miR-1207-3p, hsa-miR-1226-3p, hsa-miR-1245a, hsa-miR-1252-5p, hsa-miR-127-3p, hsa-miR-130a-3p, hsa-miR-1322, hsa-miR-138-2-3p, hsa-miR-139-3p, hsa-miR-149-3p, hsa-miR-181b-3p, hsa-miR-181c-3p, hsa-miR-185-3p, hsa-miR-188-3p, hsa-miR-18a-3p, hsa-miR-18b-3p, hsa-miR-1909-3p, hsa-miR-219a-2-3p, hsa-miR-2278, hsa-miR-2355-5p, hsa-miR-23a-3p, hsa-miR-23b-3p, hsa-miR-296-3p,
hsa-miR-3065-3p, hsa-miR-30b-3p, hsa-miR-30c-1-3p, hsa-miR-3127-5p, hsa-miR-3130-3p, hsa-miR-3138, hsa-miR-3147, hsa-miR-3153, hsa-miR-3157-5p, hsa-miR-3158-3p, hsa-miR-3169, hsa-miR-3183, hsa-miR-3190-5p, hsa-miR-320e, hsa-miR-323a-3p, hsa-miR-34a-3p, hsa-miR-34c-3p, hsa-miR-382-3p, hsa-miR-4260, hsa-miR-4267, hsa-miR-4284, hsa-miR-4289, hsa-miR-4290, hsa-miR-4302, hsa-miR-4306,
hsa-miR-4307, hsa-miR-449a, hsa-miR-449b-3p, hsa-miR-452-3p, hsa-miR-486-3p, hsa-miR-500a-3p, hsa-miR-501-3p, hsa-miR-502-3p, hsa-miR-532-3p, hsa-miR-548s, hsa-miR-556-3p, hsa-miR-557, hsa-miR-573, hsa-miR-612, hsa-miR-615-3p, hsa-miR-625-3p, hsa-miR-637, hsa-miR-642a-5p, hsa-miR-644a, hsa-miR-647, hsa-miR-648, hsa-miR-671-3p, hsa-miR-761, hsa-miR-762, hsa-miR-764,
hsa-miR-874-3p, hsa-miR-877-3p, hsa-miR-92a-1-5p, hsa-miR-940
